Organism: Homo sapiens
Source: TFLink, small- and large-scale evidence (part 2 of 3)

Targets, continued:
GOLT1B, GON4L, GON7, GOPC, GORAB, GORASP1, GOSR1, GOSR2, GOT1, GOT2, GP1BB, GP2, GP6, GPAA1, GPAM, GPAT3, GPAT4, GPATCH2, GPATCH2L, GPATCH3, GPATCH4, GPATCH8, GPBP1, GPBP1L1, GPC1,
GPC4, GPC5, GPC6, GPCPD1, GPHA2, GPHN, GPHRB, GPI, GPN3, GPNMB, GPR107, GPR108, GPR137, GPR137C, GPR146, GPR153, GPR155, GPR156, GPR157, GPR158, GPR160, GPR161, GPR162, GPR176, GPR180,
GPR3, GPR35, GPR37, GPR37L1, GPR39, GPR63, GPR68, GPR87, GPRC5A, GPRIN2, GPS2, GPSM2, GPSM3, GPT2, GPX2, GPX4, GPX8, GRAMD1C, GRAMD2B, GRAMD4, GRAP2, GRB14, GRB2, GRB7, GREB1,
GREB1L, GRHL1, GRHL2, GRHL3, GRHPR, GRIFIN, GRIK4, GRINA, GRIP1, GRK2, GRK4, GRK5, GRK6, GRM4, GRM7, GRM8, GRN, GRPEL1, GRPEL2, GRSF1, GRWD1, GRXCR2, GSC, GSDMB, GSDMD,
GSE1, GSK3A, GSK3B, GSKIP, GSN, GSPT1, GSR, GSS, GSTA4, GSTCD, GSTO1, GSTO2, GSTP1, GSTZ1, GTF2A1, GTF2B, GTF2E1, GTF2E2, GTF2H1, GTF2H3, GTF2H4, GTF2H5, GTF2I, GTF2IRD1, GTF3A,
GTF3C1, GTF3C2, GTF3C3, GTF3C4, GTF3C5, GTF3C6, GTPBP10, GTPBP2, GTPBP3, GTPBP4, GTPBP6, GTPBP8, GTSE1, GTSF1, GTSF1L, GUCA2A, GUCA2B, GUCD1, GUCY1B1, GUK1, GUSB, GVQW3, GXYLT1, GYG1, GYG2,
GYPA, GYPB, GYPC, GYPE, GYS1, GZF1, H1-10, H1-3, H2AC11, H2AC20, H2AC21, H2AC25, H2AC4, H2AC6, H2AC7, H2AX, H2AZ1, H2AZ2, H2BC15, H2BC18, H2BC21, H2BC26, H2BC4, H2BC5, H3-3A,
H3C1, H4C1, H6PD, HABP4, HACD1, HACD2, HACD3, HACE1, HACL1, HACL2, HADH, HADHA, HADHB, HAGH, HAGHL, HAL, HAP1, HAPLN1, HAPLN2, HAPSTR1, HARBI1, HARS2, HAS3, HASPIN, HAT1,
HAUS2, HAUS3, HAUS4, HAUS5, HAUS6, HAUS7, HAUS8, HAVCR2, HAX1, HBA1, HBEGF, HBM, HBP1, HCAR1, HCFC1, HCFC1R1, HCFC2, HCN2, HCN3, HDAC1, HDAC10, HDAC3, HDAC4, HDAC5, HDAC6,
HDAC7, HDAC8, HDAC9, HDC, HDDC2, HDDC3, HDGF, HDGFL2, HDHD2, HDHD3, HDHD5, HEATR1, HEATR4, HEATR5A, HEATR6, HEBP2, HECA, HECTD1, HECTD4, HECW2, HELB, HELQ, HELZ, HEMGN, HEMK1,
HEMK2, HENMT1, HEPH, HERC1, HERC3, HERC5, HERPUD1, HERPUD2, HES1, HES4, HES6, HES7, HESX1, HEXA, HEXD, HEXIM1, HEXIM2, HEY1, HEY2, HEYL, HGD, HGH1, HGS, HIBADH, HIBCH,
HIC1, HIF1A, HIF1AN, HIGD1A, HIGD2B, HIKESHI, HILPDA, HINT1, HINT3, HIP1, HIP1R, HIPK1, HIRA, HIRIP3, HIVEP1, HIVEP3, HJV, HK1, HK2, HLA-DMA, HLA-DMB, HLCS, HLF, HLTF, HM13,
HMBOX1, HMBS, HMCES, HMCN1, HMG20A, HMG20B, HMGA1, HMGB1, HMGB2, HMGCL, HMGCLL1, HMGCR, HMGN1, HMGN2, HMGN3, HMGN4, HMGXB3, HMMR, HMOX2, HMX3, HNF4G, HNRNPA0, HNRNPA1, HNRNPA2B1, HNRNPA3,
HNRNPAB, HNRNPC, HNRNPD, HNRNPDL, HNRNPF, HNRNPH2, HNRNPK, HNRNPL, HNRNPLL, HNRNPM, HNRNPR, HNRNPU, HNRNPUL1, HNRNPUL2, HNRNPUL2-BSCL2, HOMER1, HOMEZ, HOOK2, HOOK3, HOPX, HOXA1, HOXA3, HOXA4, HOXA5, HOXA6,
HOXB5, HOXB6, HOXB9, HOXC10, HOXC13, HOXC4, HOXC5, HOXC6, HOXD1, HOXD10, HOXD12, HOXD8, HPCA, HPCAL1, HPF1, HPN, HPS1, HPS3, HPS4, HPS5, HPS6, HPSE, HRAS, HRH1, HRH2,
HRH3, HRK, HROB, HS1BP3, HS2ST1, HS3ST1, HS3ST3A1, HS3ST3B1, HS3ST5, HS6ST1, HS6ST2, HS6ST3, HSBP1, HSD11B2, HSD17B1, HSD17B10, HSD17B11, HSD17B12, HSD17B14, HSD17B4, HSD17B8, HSDL1, HSDL2, HSF2, HSF2BP,
HSF4, HSH2D, HSP90AA1, HSP90AB1, HSP90B1, HSPA13, HSPA14, HSPA1A, HSPA1B, HSPA1L, HSPA2, HSPA4, HSPA4L, HSPA5, HSPA6, HSPA8, HSPA9, HSPB1, HSPB6, HSPB8, HSPB9, HSPBAP1, HSPBP1, HSPD1, HSPE1,
HSPE1-MOB4, HSPG2, HTATSF1, HTD2, HTR5A, HTR7, HTRA2, HTT, HUNK, HUS1, HYAL2, HYAL3, HYCC1, HYCC2, HYKK, HYOU1, IARS1, IARS2, IBA57, IBTK, ICA1, ICA1L, ICAM2, ICE2, ICMT,
ID1, ID2, ID4, IDE, IDH1, IDH2, IDH3B, IDH3G, IDI1, IDNK, IDUA, IER2, IER5, IER5L, IFFO2, IFI6, IFIT1, IFIT5, IFITM10, IFITM2, IFITM3, IFNAR1, IFNGR1, IFRD1, IFT122,
IFT140, IFT20, IFT25, IFT38, IFT43, IFT46, IFT52, IFT54, IFT56, IFT57, IFT70B, IFT80, IFT88, IFTAP, IGBP1, IGDCC4, IGF1R, IGF2BP2, IGFBP2, IGFBP4, IGFL4, IGHE, IGHMBP2, IGHV1OR21-1, IGHV3-35,
IGLV1-47, IGLV1-51, IGLV2-33, IGLV3-12, IGLV3-22, IGLV4-69, IGLV9-49, IGSF11, IGSF3, IGSF9, IGSF9B, IK, IKBIP, IKBKE, IKBKG, IKZF1, IKZF2, IKZF3, IKZF4, IKZF5, IL10RA, IL11, IL13RA1, IL15RA, IL17D,
IL17RA, IL17RC, IL17RD, IL18R1, IL18RAP, IL1R1, IL1RAP, IL1RN, IL20, IL20RB, IL23A, IL24, IL27RA, IL2RB, IL36RN, IL40, IL4I1, IL5, IL5RA, IL6R, IL6ST, IL9R, ILDR1, ILDR2, ILF2,
ILF3, ILKAP, ILRUN, IMMP2L, IMMT, IMP4, IMPA1, IMPA2, IMPACT, IMPDH1, IMPDH2, INA, INAFM1, INAFM2, INAVA, INCA1, INF2, ING1, ING2, ING3, ING4, ING5, INHA, INHBB, INIP,
INKA1, INKA2, INO80, INO80B, INO80B-WBP1, INO80C, INO80E, INPP4B, INPP5A, INPP5B, INPP5D, INPP5F, INPP5J, INPP5K, INPPL1, INSIG1, INSIG2, INSL6, INSM2, INSYN2A, INTS1, INTS10, INTS11, INTS12, INTS13,
INTS14, INTS15, INTS2, INTS4, INTS5, INTS7, INTS9, INVS, IPMK, IPO11, IPO13, IPO4, IPO7, IPO8, IPO9, IPPK, IQANK1, IQCE, IQCH, IQCK, IQGAP1, IQGAP2, IQGAP3, IQSEC1, IQSEC2,
IQUB, IRAK1BP1, IRAK4, IREB2, IRF1, IRF2BP2, IRF2BPL, IRF3, IRF6, IRF7, IRGC, IRGQ, IRS1, IRS2, IRX2, IRX2-DT, IRX3, IRX5, ISCA2, ISCU, ISG15, ISG20, ISG20L2, ISL1, ISL2,
ISLR, ISLR2, ISM1, ISOC1, ISOC2, IST1, ISY1, ISYNA1, ITGA2, ITGA3, ITGA5, ITGA6, ITGA7, ITGAE, ITGAM, ITGAV, ITGB1, ITGB1BP1, ITGB3BP, ITGB4, ITGB5, ITGB8, ITIH4, ITK, ITPK1,
ITPKC, ITPR1, ITPR2, ITPR3, ITPRID2, ITPRIP, ITSN1, ITSN2, IVL, IVNS1ABP, IWS1, IZUMO4, JADE1, JADE2, JADE3, JAG1, JAG2, JAK1, JAM3, JARID2, JCAD, JDP2, JKAMP, JMJD1C, JMJD4,
JMJD6, JOSD1, JOSD2, JPH1, JPT2, JRK, JRKL, JSRP1, JTB, JUN, JUNB, JUND, JUP, KANK1, KANK2, KANSL1, KANSL1L, KANSL2, KANSL3, KARS1, KAT14, KAT2A, KAT2B, KAT6A, KAT6B,
KAT8, KATNAL1, KATNB1, KATNBL1, KAZALD1, KAZN, KBTBD2, KBTBD3, KBTBD4, KBTBD6, KBTBD7, KBTBD8, KCMF1, KCNAB1, KCNAB3, KCNB1, KCNC3, KCNC4, KCND1, KCND3, KCNG1, KCNG3, KCNH1, KCNH2, KCNH4,
KCNH8, KCNIP2, KCNJ11, KCNJ13, KCNJ2, KCNJ3, KCNJ5, KCNJ9, KCNK1, KCNK12, KCNK13, KCNK2, KCNK5, KCNK6, KCNMA1, KCNN2, KCNN4, KCNQ2, KCNQ4, KCNS2, KCNS3, KCNT1, KCNV1, KCTD1, KCTD10,
KCTD11, KCTD12, KCTD14, KCTD15, KCTD17, KCTD20, KCTD21, KCTD3, KCTD5, KCTD6, KCTD7, KCTD9, KDELR1, KDELR2, KDF1, KDM1A, KDM1B, KDM2B, KDM3B, KDM4A, KDM4B, KDM4D, KDM5A, KDM5B, KDM5C,
KDM6A, KDM7A, KDM8, KDSR, KEAP1, KHDC1, KHDC4, KHDRBS1, KHDRBS3, KHK, KHNYN, KIAA0040, KIAA0232, KIAA0319, KIAA0513, KIAA0586, KIAA0753, KIAA0825, KIAA0930, KIAA1217, KIAA1328, KIAA1586, KIAA1958, KIAA2013, KICS2,
KIF11, KIF13A, KIF14, KIF16B, KIF18A, KIF1B, KIF1C, KIF20A, KIF20B, KIF21A, KIF21B, KIF22, KIF23, KIF26A, KIF27, KIF2A, KIF3B, KIF5B, KIF5C, KIFAP3, KIFBP, KIFC1, KIFC2, KIN, KIRREL2,
KIRREL3, KIZ, KLC1, KLC4, KLF10, KLF11, KLF13, KLF14, KLF15, KLF16, KLF2, KLF3, KLF4, KLF5, KLF6, KLF7, KLHDC1, KLHDC10, KLHDC2, KLHDC3, KLHDC4, KLHDC7A, KLHDC8A, KLHDC9, KLHL11,
KLHL12, KLHL13, KLHL17, KLHL18, KLHL2, KLHL20, KLHL22, KLHL23, KLHL24, KLHL25, KLHL26, KLHL27, KLHL35, KLHL36, KLHL42, KLHL5, KLHL7, KLHL8, KLK10, KLK4, KLK6, KLK9, KLKB1, KLRG1, KLRG2,
KMT2A, KMT2B, KMT2C, KMT2D, KMT2E, KMT5A, KMT5B, KMT5C, KNL1, KNOP1, KNTC1, KPNA1, KPNA2, KPNA3, KPNA4, KPNA5, KPNA6, KPNA7, KPNB1, KPTN, KRABD2, KRABD3, KRABD5, KRAS, KRCC1,
KREMEN1, KREMEN2, KRI1, KRIT1, KRR1, KRT13, KRT18, KRT19, KRT4, KRT5, KRT7, KRT77, KRT8, KRT80, KRT86, KRTAP10-11, KRTAP12-1, KRTAP2-3, KRTAP2-4, KRTAP3-1, KRTAP3-2, KRTAP9-6, KRTCAP2, KRTCAP3, KRTDAP,
KSR2, KTN1, KXD1, KYAT3, L2HGDH, L3HYPDH, L3MBTL1, L3MBTL3, LACC1, LACTB, LACTB2, LAD1, LAGE3, LAMA3, LAMB1, LAMB3, LAMP1, LAMTOR1, LAMTOR2, LAMTOR3, LAMTOR4, LAMTOR5, LANCL2, LAP3, LAPTM4A,
LAPTM4B, LARGE2, LARP1, LARP1B, LARP4, LARP4B, LARP7, LARS1, LARS2, LAS1L, LATS1, LATS2, LBHD1, LBX2, LCA5L, LCMT1, LCMT2, LCN2, LCN8, LCNL1, LCOR, LCORL, LDAF1, LDAH, LDB1,
LDHA, LEAP2, LEF1, LEMD2, LEMD3, LENG1, LENG8, LEO1, LEPR, LEPROT, LEPROTL1, LETM1, LETM2, LETMD1, LFNG, LGALS1, LGALS3, LGALS8, LGALSL, LGMN, LGR4, LGR5, LGR6, LHFPL2, LHFPL4,
LHX2, LHX3, LHX4, LIAT1, LIFR, LIG1, LIG4, LIMA1, LIMCH1, LIMK2, LIMS1, LIN52, LIN54, LIN7A, LIN7B, LIN7C, LIN9, LINC02914, LINC03043, LINGO1, LINS1, LIPA, LIPT1, LIPT2, LIX1L,
LLGL2, LMAN1L, LMAN2, LMBR1, LMBRD1, LMBRD2, LMCD1, LMLN, LMNA, LMNTD2, LMO4, LMTK2, LMTK3, LMX1B, LNP1, LNPEP, LNX1, LNX2, LOC102724159, LOC112694756, LOC402624, LOC440313, LOC645967, LOC730098, LONP1,
LONRF1, LOXL4, LPAR2, LPCAT1, LPCAT3, LPCAT4, LPGAT1, LPIN1, LPIN3, LPP, LPXN, LRAT, LRATD1, LRATD2, LRBA, LRCH1, LRCH4, LRFN2, LRFN3, LRFN4, LRFN5, LRIG1, LRIG2, LRIG3, LRP1,
LRP10, LRP11, LRP12, LRP2, LRP2BP, LRP3, LRP4, LRP6, LRP8, LRPPRC, LRR1, LRRC1, LRRC14, LRRC20, LRRC23, LRRC27, LRRC36, LRRC4, LRRC40, LRRC41, LRRC42, LRRC45, LRRC46, LRRC49, LRRC56,
LRRC57, LRRC58, LRRC59, LRRC7, LRRC71, LRRC73, LRRC75A, LRRC8A, LRRC8B, LRRC8D, LRRCC1, LRRFIP1, LRRFIP2, LRRIQ1, LRRIQ3, LRRK1, LRRN2, LRRN4, LRSAM1, LRTOMT, LRWD1, LSG1, LSM1, LSM10, LSM11,
LSM12, LSM14A, LSM14B, LSM2, LSM3, LSM4, LSM5, LSM8, LSR, LTAP1, LTBP1, LTBP3, LTBP4, LTBR, LTN1, LTO1, LTV1, LUC7L2, LUC7L3, LURAP1L, LUZP1, LXN, LY6D, LY6E, LYAR,
LYN, LYNX1, LYNX1-SLURP2, LYPD3, LYPD6, LYPLAL1, LYRM2, LYRM4, LYRM7, LYSET, LYSMD1, LYSMD2, LYSMD3, LYSMD4, LYST, LYZ, LZIC, LZTFL1, LZTR1, LZTS2, M6PR, MAB21L4, MACC1, MACF1, MACIR,
MACO1, MACROD1, MACROD2, MAD1L1, MAD2L1, MAD2L1BP, MADCAM1, MADD, MAEA, MAEL, MAF, MAF1, MAFA, MAFB, MAFG, MAFK, MAG, MAGEA11, MAGEA12, MAGED1, MAGED2, MAGEF1, MAGI1, MAGI3, MAGOH,
MAGOHB, MAIP1, MAK, MAK16, MAL2, MALL, MAMDC4, MAML1, MAML2, MAML3, MAN1A1, MAN1A2, MAN1B1, MAN1C1, MAN2A1, MAN2A2, MAN2B2, MAN2C1, MANBA, MANBAL, MANEA, MANEAL, MANF, MANSC1, MAOA,
MAP1A, MAP1B, MAP1LC3B, MAP1LC3B2, MAP2K1, MAP2K3, MAP2K4, MAP2K5, MAP2K7, MAP3K1, MAP3K11, MAP3K12, MAP3K13, MAP3K14, MAP3K20, MAP3K21, MAP3K3, MAP3K4, MAP3K5, MAP3K6, MAP3K7, MAP3K8, MAP3K9, MAP4, MAP4K1,
MAP4K2, MAP4K4, MAP4K5, MAP6, MAP6D1, MAP7, MAP9, MAPDA, MAPK1, MAPK10, MAPK11, MAPK12, MAPK13, MAPK14, MAPK1IP1L, MAPK3, MAPK6, MAPK7, MAPK8, MAPK8IP2, MAPK8IP3, MAPK9, MAPKAP1, MAPKAPK3, MAPKAPK5,
MAPKBP1, MAPRE3, MAPT, MARCHF10, MARCHF2, MARCHF3, MARCHF4, MARCHF5, MARCHF6, MARCHF7, MARCHF8, MARCHF9, MARCKS, MARF1, MARK2, MARK3, MARK4, MARS1, MARS2, MARVELD1, MARVELD2, MARVELD3, MAST1, MAST2, MAST4,
MASTL, MAT1A, MAT2A, MAT2B, MATCAP1, MATCAP2, MATN2, MATR3, MAVS, MAX, MAZ, MB21D2, MBD1, MBD2, MBD3, MBD3L1, MBD4, MBD5, MBD6, MBLAC1, MBLAC2, MBOAT1, MBOAT2, MBOAT7, MBTD1,
MBTPS2, MC5R, MCAM, MCAT, MCC, MCCC1, MCCC2, MCEE, MCEMP1, MCF2L2, MCFD2, MCIDAS, MCL1, MCM10, MCM2, MCM3, MCM3AP, MCM4, MCM5, MCM6, MCM7, MCM8, MCM9, MCMBP, MCOLN1,
MCOLN3, MCPH1, MCRIP2, MCTP1, MCU, MCUB, MDH1, MDH1B, MDH2, MDM2, MDM4, MDN1, MDP1, MDS2, ME1, ME2, MEA1, MEAF6, MEAK7, MECOM, MECP2, MECR, MED10, MED12L, MED13,
MED14, MED15, MED17, MED18, MED20, MED21, MED22, MED23, MED25, MED26, MED28, MED29, MED30, MED31, MED4, MED9, MEF2A, MEF2B, MEF2C, MEF2D, MEGF10, MEGF11, MEGF6, MEGF8, MEGF9,
MEIKIN, MEIOB, MEIS1, MEIS2, MELK, MELTF, MEMO1, MEN1, MEPCE, MERTK, MESD, MESP1, MEST, MET, METAP1, METAP2, METRN, METRNL, METTL13, METTL15, METTL17, METTL18, METTL23, METTL25, METTL25B,
METTL26, METTL2A, METTL4, METTL8, METTL9, MEX3A, MEX3B, MEX3D, MFAP1, MFAP3, MFAP3L, MFAP4, MFF, MFGE8, MFN1, MFN2, MFSD1, MFSD12, MFSD6, MFSD8, MGAT1, MGAT2, MGAT4B, MGAT5, MGAT5B,
MGLL, MGME1, MGP, MGRN1, MGST1, MGST3, MIA2, MIA3, MIB1, MIB2, MICAL2, MICAL3, MICALL1, MICALL2, MICB, MICOS10, MICOS10-NBL1, MICU1, MICU2, MIDEAS, MIDN, MIEF2, MIER1, MIF, MIF4GD,
MIGA1, MIGA2, MIIP, MIMS1, MINAR1, MINDY1, MINDY2, MINDY3, MINDY4B, MINK1, MINPP1, MIOS, MIPEP, MIPOL1, MIR1915HG, MIS18A, MIS18BP1, MISFA, MISP, MISP3, MITD1, MIX23, MKI67, MKKS, MKLN1,
MKNK1, MKNK2, MKRN1, MKRN2, MKS1, MLEC, MLF1, MLH1, MLH3, MLLT10, MLLT11, MLLT3, MLPH, MLST8, MLX, MLXIPL, MLYCD, MMACHC, MMADHC, MMD, MME, MMP11, MMP15, MMP16, MMP17,
MMP25, MMRN2, MMUT, MN1, MNAT1, MND1, MNMIP1, MNS1, MNT, MNX1, MOAP1, MOB3A, MOB4, MOCS1, MOCS3, MOGS, MOK, MON1B, MON2, MORC2, MORC3, MORC4, MORN1, MORN2, MORN3,
MOSMO, MOSPD1, MOSPD2, MOV10, MOV10L1, MPC1, MPDU1, MPDZ, MPHOSPH10, MPHOSPH6, MPHOSPH8, MPHOSPH9, MPIG6B, MPLKIP, MPND, MPP3, MPP7, MPPE1, MPPED2, MPRIP, MPV17L2, MPZ, MPZL3, MRAP2, MRAS,
MRFAP1, MRFAP1L1, MRGBP, MRM2, MRM3, MRNIP, MROH1, MROH6, MROH7, MROH8, MRPL1, MRPL10, MRPL11, MRPL12, MRPL13, MRPL15, MRPL16, MRPL17, MRPL2, MRPL20, MRPL21, MRPL22, MRPL27, MRPL28, MRPL3,
MRPL30, MRPL33, MRPL35, MRPL36, MRPL38, MRPL39, MRPL4, MRPL40, MRPL41, MRPL42, MRPL44, MRPL45, MRPL46, MRPL48, MRPL49, MRPL50, MRPL51, MRPL55, MRPL57, MRPL58, MRPL9, MRPS10, MRPS11, MRPS14, MRPS15,
MRPS16, MRPS17, MRPS18A, MRPS18B, MRPS18C, MRPS2, MRPS21, MRPS22, MRPS23, MRPS26, MRPS27, MRPS28, MRPS30, MRPS31, MRPS34, MRPS35, MRPS5, MRPS6, MRPS7, MRPS9, MRRF, MRTFA, MRTFB, MRTO4, MS4A14,
MS4A3, MS4A7, MSANTD3, MSANTD4, MSH2, MSH5, MSH6, MSI1, MSI2, MSL1, MSL2, MSL3, MSMB, MSMO1, MSMP, MSRB1, MSRB2, MSRB3, MST1R, MSX2, MT-ND6, MT1X, MT2A, MTA1, MTA3,
MTAP, MTARC2, MTBP, MTCH2, MTCL1, MTCL2, MTCP1, MTDH, MTERF1, MTERF2, MTERF3, MTERF4, MTF1, MTF2, MTFMT, MTFP1, MTFR1, MTFR2, MTG1, MTG2, MTHFD1, MTHFD1L, MTHFD2, MTHFD2L, MTHFS,
MTHFSD, MTIF2, MTIF3, MTLN, MTM1, MTMR10, MTMR11, MTMR12, MTMR14, MTMR4, MTMR9, MTNAP1, MTOR, MTPN, MTR, MTRES1, MTREX, MTRF1, MTRF1L, MTRFR, MTRR, MTSS1, MTSS2, MTUS1, MTUS2,
MTX1, MTX2, MTX3, MUC1, MUC12, MUC3A, MUL1, MUS81, MUTYH, MVB12A, MVD, MVK, MXD3, MXD4, MXI1, MXRA7, MYADM, MYB, MYBL1, MYBPC1, MYBPC2, MYC, MYCBP, MYCBP2, MYCBPAP,
MYCL, MYD88, MYG1, MYH10, MYH14, MYH9, MYL11, MYL12A, MYL12B, MYL3, MYL4, MYL5, MYL6, MYL6B, MYLIP, MYLK, MYNN, MYO18A, MYO18B, MYO19, MYO1B, MYO5A, MYO5B, MYO5C, MYO6,
MYO9A, MYO9B, MYORG, MYPOP, MYRIP, MYSM1, MYZAP, MZF1, MZT1, MZT2A, MZT2B, N4BP2, N4BP2L2, N4BP3, NAA10, NAA15, NAA16, NAA20, NAA30, NAA38, NAA40, NAA50, NAA60, NAA80, NAAA,
NAALADL2, NAB1, NAB2, NABP1, NACAD, NACC1, NACC2, NADK2, NADSYN1, NAE1, NAGK, NAGLU, NAGPA, NAIF1, NALF2, NAMPT, NANOS1, NANP, NANS, NAP1L1, NAP1L4, NAP1L6P, NAPA, NAPB, NAPEPLD,
NAPG, NAPRT, NAPSA, NARF, NARS2, NAT10, NAT9, NAV2, NAXD, NBAS, NBDY, NBEA, NBEAL1, NBEAL2, NBL1, NBN, NBPF1, NBPF11, NBPF12, NBPF19, NBPF26, NBPF3, NBPF9, NCAM2, NCAPD2,
NCAPG2, NCAPH, NCBP1, NCBP2, NCBP2AS2, NCBP3, NCCRP1, NCDN, NCEH1, NCF2, NCK1, NCKAP1, NCKAP5L, NCKIPSD, NCLN, NCOA1, NCOA2, NCOA3, NCOA4, NCOA5, NCOA7, NCOR2, NCR3LG1, NDC1, NDC80,
NDE1, NDFIP1, NDFIP2, NDOR1, NDRG1, NDRG3, NDRG4, NDST1, NDST2, NDST3, NDUFA1, NDUFA11, NDUFA12, NDUFA2, NDUFA5, NDUFA6, NDUFA7, NDUFA9, NDUFAB1, NDUFAF1, NDUFAF3, NDUFAF4, NDUFAF5, NDUFAF6, NDUFAF7,
NDUFB1, NDUFB10, NDUFB3, NDUFB5, NDUFB7, NDUFB8, NDUFB9, NDUFC2, NDUFC2-KCTD14, NDUFS1, NDUFS2, NDUFS3, NDUFS4, NDUFS5, NDUFS6, NDUFS7, NDUFS8, NDUFV1, NDUFV2, NDUFV3, NEBL, NECAB2, NECAB3, NECTIN1, NECTIN2,
NECTIN4, NEDD1, NEDD4, NEDD4L, NEDD8, NEDD8-MDP1, NEGR1, NEIL1, NEK1, NEK11, NEK2, NEK5, NEK6, NEK7, NEK8, NELFA, NELFB, NELFCD, NELFE, NEMF, NEMP1, NEMP2, NEO1, NES, NET1,
NETO2, NEU1, NEURL2, NEURL4, NEUROD4, NEXMIF, NF1, NF2, NFASC, NFAT5, NFATC2, NFATC2IP, NFATC3, NFATC4, NFE2, NFE2L1, NFE2L2, NFIB, NFIC, NFIL3, NFIX, NFKB1, NFKB2, NFKBIA, NFKBIB,
NFKBID, NFKBIE, NFKBIL1, NFKBIZ, NFS1, NFX1, NFYA, NFYB, NFYC, NGDN, NGFR, NGLY1, NGRN, NHEJ1, NHERF1, NHERF2, NHLRC1, NHLRC3, NHP2, NHS, NHSL1, NIBAN1, NIBAN2, NIBAN3, NICOL1,
NIF3L1, NIFK, NIN, NINJ1, NINL, NIP7, NIPA1, NIPA2, NIPAL2, NIPAL3, NIPBL, NIPSNAP1, NIPSNAP2, NIPSNAP3B, NIT1, NIT2, NKAIN1, NKAIN2, NKAIN4, NKAP, NKAPD1, NKIRAS1, NKPD1, NKTR, NKX3-1,
NLE1, NLGN1, NLGN2, NLK, NLRC4, NLRC5, NLRP12, NLRP2, NMBR, NMD3, NME1, NME2, NME3, NME4, NME6, NME7, NMNAT1, NMRAL1, NMRK1, NMT1, NMT2, NMU, NMUR1, NNMT, NOBOX,
NOC2L, NOC4L, NOCT, NOD1, NOD2, NOG, NOL10, NOL11, NOL12, NOL3, NOL4L, NOL7, NOL8, NOLC1, NOMO2, NOMO3, NOP10, NOP14, NOP16, NOP2, NOP53, NOP56, NOP58, NOP9, NOPCHAP1,
NOS1AP, NOSIP, NOTCH1, NOTCH2, NOTCH2NLA, NOTUM, NOVA1, NOVA2, NOX5, NOXA1, NOXO1, NPAS2, NPAS3, NPAS4, NPAT, NPDC1, NPHP1, NPHP3, NPHP4, NPHS1, NPIPB2, NPL, NPLOC4, NPM1, NPPC,
NPR1, NPRL3, NPTN, NPTXR, NPW, NQO1, NR1D1, NR1D2, NR1H2, NR1H3, NR2C1, NR2C2, NR2C2AP, NR2E3, NR2F1, NR2F2, NR2F6, NR3C1, NR3C2, NR4A2, NR4A3, NR6A1, NRARP, NRAS, NRBP1,
NRBP2, NRDC, NRF1, NRG2, NRG3, NRIP1, NRIP3, NRK, NRL, NRM, NRN1L, NRP1, NRP2, NRSN2, NRTN, NRXN1, NRXN2, NSA2, NSD1, NSD2, NSD3, NSDHL, NSFL1C, NSG1, NSL1,
NSMAF, NSMCE1, NSMCE2, NSMCE3, NSMF, NSUN2, NSUN3, NSUN5, NSUN6, NSUN7, NT5C, NT5C2, NT5C3A, NT5DC1, NT5DC2, NT5DC3, NT5E, NT5M, NTAQ1, NTHL1, NTMT1, NTN4, NTNG1, NTRK2, NTSR2,
NUAK1, NUB1, NUBP2, NUBPL, NUCB1, NUCB2, NUCKS1, NUDCD1, NUDCD2, NUDCD3, NUDT1, NUDT13, NUDT15, NUDT16, NUDT16L1, NUDT17, NUDT18, NUDT19, NUDT2, NUDT3, NUDT4, NUDT4B, NUDT5, NUDT6, NUDT8,
NUDT9, NUF2, NUFIP2, NUMA1, NUMB, NUP107, NUP153, NUP155, NUP188, NUP205, NUP210, NUP214, NUP37, NUP42, NUP43, NUP50, NUP54, NUP58, NUP62, NUP85, NUP98, NUS1, NUSAP1, NUTF2, NUTM1,
NVL, NXF1, NXN, NXNL2, NXPE3, NXPH1, NXPH3, NXPH4, NXT1, NXT2, NYAP1, OAF, OAT, OAZ1, OAZ3, OBI1, OBSCN-AS1, OBSL1, OCA2, OCLN, OCRL, ODAD1, ODAD4, ODAM, ODAPH,
ODF2, ODR4, OGDH, OGFOD1, OGFOD2, OGFOD3, OGFR, OGFRL1, OGG1, OGN, OGT, OIP5, OLA1, OLFM1, OLFM2, OLFML3, OMA1, OOEP, OPA1, OPN4, OPRL1, OPTN, OR10S1, OR4K5, ORAI1,
ORC2, ORC3, ORC4, ORC5, ORMDL1, ORMDL2, ORMDL3, OS9, OSBP2, OSBPL10, OSBPL11, OSBPL1A, OSBPL2, OSBPL5, OSBPL6, OSBPL7, OSBPL8, OSCP1, OSER1, OSGEP, OSGEPL1, OSGIN1, OSGIN2, OSMR, OSR2,
OST4, OSTF1, OSTM1, OTUB1, OTUD1, OTUD3, OTUD4, OTUD6B, OTUD7A, OTUD7B, OTULIN, OTULINL, OTX1, OVCA2, OVOL1, OVOL2, OXA1L, OXCT1, OXLD1, OXNAD1, OXR1, OXSM, OXSR1, OXTR, P2RX5,
P2RX7, P2RY1, P2RY2, P2RY6, P3H1, P3H2, P3H4, P4HA1, P4HA2, P4HA3, P4HB, P4HTM, PA2G4, PAAF1, PAAT, PABIR1, PABIR3, PABPC1, PABPC4, PABPN1, PACC1, PACRG, PACS2, PACSIN1, PACSIN2,
PACSIN3, PADI4, PAEP, PAF1, PAFAH1B1, PAFAH1B2, PAFAH1B3, PAFAH2, PAG1, PAGR1, PAH, PAICS, PAIP1, PAIP2, PAIP2B, PAK1, PAK1IP1, PAK2, PAK4, PALB2, PALM, PALM2AKAP2, PALS1, PALS2, PAM,
PAN2, PAN3, PANK1, PANK2, PANO1, PANX1, PAOX, PAPOLG, PAPSS1, PAPSS2, PAQR3, PAQR4, PAQR9, PARD3, PARD3B, PARD6A, PARD6B, PARG, PARK7, PARL, PARN, PARP1, PARP10, PARP11, PARP12,
PARP16, PARP2, PARP3, PARP4, PARP6, PARPBP, PARS2, PARVB, PASK, PATJ, PATL1, PATL2, PATZ1, PAWR, PAX5, PAX6, PAX9, PAXBP1, PAXIP1, PAXX, PBK, PBRM1, PBX1, PBX3, PBX4,
PC, PCBD2, PCBP1, PCBP2, PCBP3, PCBP4, PCCA, PCCB, PCDH1, PCDH12, PCDH19, PCDH7, PCDH9, PCDHAC2, PCDHB10, PCDHB9, PCDHGB1, PCDHGC3, PCED1B, PCF11, PCGF3, PCGF5, PCID2, PCIF1, PCK2,
PCLAF, PCLO, PCMT1, PCMTD1, PCNA, PCNP, PCNT, PCNX2, PCNX3, PCNX4, PCOLCE, PCSK1N, PCSK4, PCSK6, PCSK7, PCTP, PCYOX1, PCYOX1L, PCYT1A, PCYT2, PDAP1, PDCD10, PDCD2, PDCD2L, PDCD4,
PDCD5, PDCD6, PDCD6IP, PDCD7, PDCL, PDCL3, PDE10A, PDE11A, PDE1B, PDE2A, PDE3B, PDE4A, PDE5A, PDE6D, PDE7A, PDE8A, PDF, PDGFA, PDGFB, PDGFRB, PDHA1, PDHX, PDIA3, PDIA4, PDIA5,
PDIA6, PDIK1L, PDK1, PDK2, PDK3, PDLIM1, PDLIM5, PDLIM7, PDP1, PDRG1, PDS5A, PDS5B, PDSS1, PDSS2, PDXDC1, PDXK, PDXP, PDZD2, PDZD7, PDZD8, PDZK1, PDZRN3, PEAK1, PEBP4, PECR,
PEDS1, PEDS1-UBE2V1, PEF1, PEG10, PELI1, PELI2, PELP1, PEMT, PEPD, PER1, PER2, PER3, PERP, PET100, PET117, PEX1, PEX11B, PEX11G, PEX12, PEX13, PEX26, PEX3, PEX5L, PFDN1, PFDN2,
PFDN4, PFKFB1, PFKFB2, PFKFB3, PFKL, PFKM, PFKP, PFN1, PFN2, PFN3, PFN4, PGAM1, PGAM5, PGAP1, PGAP2, PGAP3, PGAP4, PGAP6, PGBD1, PGBD2, PGBD3, PGBD4, PGBD5, PGD, PGGT1B,
PGLS, PGM2, PGM2L1, PGP, PGRMC2, PHACTR2, PHACTR4, PHAF1, PHAX, PHB1, PHB2, PHC1, PHC2, PHC3, PHETA1, PHF1, PHF10, PHF12, PHF13, PHF19, PHF2, PHF20, PHF21A, PHF23, PHF3,
PHF5A, PHF6, PHF7, PHGDH, PHGR1, PHIP, PHKA2, PHKG2, PHLDA1, PHLDA3, PHLDB1, PHLPP1, PHLPP2, PHOSPHO1, PHOSPHO2, PHPT1, PHRF1, PHTF1, PHTF2, PHYH, PI16, PI4K2A, PI4KA, PI4KB, PIAS3,
PIAS4, PIBF1, PICALM, PICK1, PIDD1, PIERCE1, PIERCE2, PIEZO1, PIF1, PIGA, PIGB, PIGBOS1, PIGC, PIGF, PIGG, PIGH, PIGK, PIGL, PIGM, PIGN, PIGO, PIGP, PIGT, PIGU, PIGW,
PIGX, PIGZ, PIH1D1, PIH1D2, PIK3AP1, PIK3C2A, PIK3C2B, PIK3C2G, PIK3C3, PIK3CA, PIK3IP1, PIK3R1, PIK3R2, PIK3R3, PIK3R4, PIK3R5, PIKFYVE, PIM1, PIM2, PIM3, PIMREG, PIN1, PINK1, PINLYP, PINX1,
PIP4K2B, PIP4K2C, PIP4P1, PIP4P2, PIP5K1A, PIP5K1B, PIP5KL1, PIPOX, PIR, PISD, PITHD1, PITPNA, PITPNB, PITPNC1, PITPNM1, PITPNM2, PITRM1, PITX1, PITX3, PIWIL1, PIWIL3, PIWIL4, PJA2, PJVK, PKD1,
PKD1L2, PKIA, PKIB, PKIG, PKM, PKMYT1, PKN1, PKN2, PKN3, PKNOX1, PKP1, PKP2, PKP3, PKP4, PLA2G12A, PLA2G15, PLA2G2F, PLA2G4B, PLA2G4D, PLA2G6, PLAAT2, PLAAT3, PLAG1, PLAGL1, PLAGL2,
PLAT, PLAU, PLCB2, PLCB4, PLCD1, PLCG1, PLCG2, PLCH1, PLCL1, PLCL2, PLCXD1, PLCXD2, PLD1, PLD3, PLD6, PLEC, PLEKHA3, PLEKHA4, PLEKHA6, PLEKHA8, PLEKHB1, PLEKHB2, PLEKHD1, PLEKHF1, PLEKHF2,
PLEKHG2, PLEKHG3, PLEKHG4, PLEKHG4B, PLEKHG5, PLEKHG6, PLEKHG7, PLEKHH1, PLEKHH3, PLEKHJ1, PLEKHM3, PLEKHO1, PLGRKT, PLK2, PLK3, PLOD2, PLOD3, PLPBP, PLPP1, PLPP3, PLPP5, PLPP6, PLPPR1, PLRG1, PLS1,
PLS3, PLSCR1, PLXDC1, PLXDC2, PLXNA3, PLXNA4, PLXNB1, PLXNB2, PLXNB3, PLXNC1, PLXND1, PM20D1, PM20D2, PMEPA1, PMF1, PMM1, PMP22, PMPCB, PMS1, PMVK, PNISR, PNKD, PNKP, PNLIPRP1, PNMA1,
PNMA8C, PNMT, PNN, PNO1, PNPLA1, PNPLA3, PNPLA4, PNPLA7, PNPLA8, PNPO, PNPT1, PNRC1, PNRC2, POC1A, POC1B, POC1B-GALNT4, POC5, PODXL, POF1B, POFUT3, POFUT4, POGK, POGLUT1, POGLUT2, POGZ,
POLA1, POLA2, POLD1, POLD2, POLD3, POLDIP2, POLDIP3, POLE, POLE2, POLE3, POLE4, POLG, POLG2, POLH, POLI, POLK, POLM, POLN, POLQ, POLR1A, POLR1B, POLR1C, POLR1D, POLR1F, POLR1G,
POLR1H, POLR2A, POLR2C, POLR2D, POLR2E, POLR2I, POLR2J, POLR2J3, POLR2K, POLR2L, POLR3A, POLR3B, POLR3C, POLR3E, POLR3F, POLR3GL, POLR3K, POLRMT, POM121, POM121C, POMGNT2, POMP, POMT1, POMT2, PON2,
PON3, POP1, POP4, POP5, POP7, POPDC3, POR, POT1, POU2F1, POU2F2, POU2F3, POU3F1, POU3F2, POU4F1, PPA1, PPA2, PPAN, PPARD, PPARGC1B, PPAT, PPCS, PPDPF, PPEF1, PPFIA1, PPFIA3,
PPFIA4, PPFIBP2, PPHLN1, PPIA, PPIC, PPID, PPIE, PPIF, PPIG, PPIH, PPIL1, PPIL2, PPIL3, PPIL4, PPIL6, PPIP5K2, PPM1A, PPM1B, PPM1D, PPM1E, PPM1F, PPM1G, PPM1H, PPM1J, PPM1K,
PPM1L, PPM1N, PPME1, PPOX, PPP1CA, PPP1CB, PPP1CC, PPP1R10, PPP1R11, PPP1R12A, PPP1R12B, PPP1R12C, PPP1R13B, PPP1R14B, PPP1R15A, PPP1R15B, PPP1R16A, PPP1R17, PPP1R2, PPP1R21, PPP1R26, PPP1R35, PPP1R37, PPP1R3C, PPP1R3D,
PPP1R3E, PPP1R3F, PPP1R3G, PPP1R42, PPP1R7, PPP1R8, PPP1R9B, PPP2CA, PPP2CB, PPP2R1A, PPP2R2A, PPP2R2D, PPP2R3B, PPP2R3C, PPP2R5A, PPP2R5B, PPP2R5C, PPP2R5D, PPP2R5E, PPP3CA, PPP3R1, PPP4C, PPP4R1, PPP4R3A, PPP4R4,
PPP5C, PPP5D1P, PPP6C, PPP6R1, PPP6R3, PPRC1, PPT1, PPTC7, PPWD1, PQBP1, PRADC1, PRAME, PRB2, PRCC, PRCP, PRDM1, PRDM10, PRDM11, PRDM15, PRDM2, PRDM4, PRDM6, PRDX1, PRDX2, PRDX3,
PRDX5, PRDX6, PREB, PRELID1, PRELID2, PRELID3A, PRELID3B, PREP, PREPL, PREX1, PRG2, PRH1, PRICKLE1, PRICKLE2, PRICKLE3, PRICKLE4, PRIM1, PRIMPOL, PRKAA1, PRKAB2, PRKACA, PRKACB, PRKAG2, PRKAR1A, PRKAR2A,
PRKAR2B, PRKCA, PRKCD, PRKCE, PRKCH, PRKCI, PRKCSH, PRKCZ, PRKD2, PRKD3, PRKDC, PRKG2, PRKN, PRKRIP1, PRKX, PRLH, PRLR, PRMT2IP, PRMT3, PRMT5, PRMT6, PRMT7, PRMT9, PRNP, PROCA1,
PROM2, PRORP, PROS1, PROSER1, PROSER2, PROSER3, PRP4K, PRPF18, PRPF19, PRPF3, PRPF31, PRPF40A, PRPF6, PRPF8, PRPS1, PRPS2, PRPSAP1, PRPSAP2, PRR11, PRR12, PRR14, PRR15, PRR15L, PRR16, PRR18,
PRR3, PRR5, PRR9, PRRC1, PRRC2A, PRRC2B, PRRC2C, PRRG1, PRRG2, PRRG4, PRRT1B, PRRT2, PRRT3, PRRT4, PRSS16, PRSS2, PRSS22, PRSS27, PRSS3, PRSS35, PRSS36, PRSS50, PRSS8, PRTFDC1, PRTG,
PRUNE1, PRUNE2, PRXL2B, PRXL2C, PSAP, PSCA, PSD, PSEN2, PSENEN, PSG4, PSIP1, PSKH1, PSKH2, PSMA1, PSMA5, PSMA7, PSMB1, PSMB4, PSMB5, PSMB6, PSMB7, PSMB9, PSMC1, PSMC2, PSMC3IP,
PSMC4, PSMC5, PSMC6, PSMD1, PSMD10, PSMD11, PSMD12, PSMD13, PSMD14, PSMD2, PSMD3, PSMD4, PSMD6, PSMD7, PSMD8, PSMD9, PSME1, PSME3, PSMF1, PSMG1, PSMG3, PSMG4, PSORS1C1, PSPC1, PSPH,
PSRC1, PSTK, PTAR1, PTBP1, PTBP2, PTBP3, PTCD1, PTCD2, PTCH1, PTDSS1, PTDSS2, PTEN, PTER, PTGER1, PTGER2, PTGER4, PTGES2, PTGES3, PTGES3L, PTGFRN, PTGIR, PTGIS, PTGR1, PTGR3, PTH1R,
PTHLH, PTK2, PTK2B, PTK6, PTK7, PTMA, PTMS, PTP4A1, PTPDC1, PTPN1, PTPN12, PTPN13, PTPN14, PTPN18, PTPN21, PTPN23, PTPN4, PTPN6, PTPN9, PTPRA, PTPRB, PTPRE, PTPRF, PTPRG, PTPRH,
PTPRJ, PTPRK, PTPRN2, PTPRS, PTPRT, PTPRU, PTRH2, PTRHD1, PTS, PTTG1, PTTG1IP, PUDP, PUF60, PUM1, PUM2, PUM3, PURA, PURB, PURG, PUS1, PUS7, PUS7L, PUSL1, PVRIG, PWP1,
PWWP2A, PWWP3A, PXK, PXMP2, PXMP4, PXN, PXT1, PXYLP1, PYCR1, PYCR2, PYCR3, PYGB, PYGL, PYGM, PYGO2, PYROXD1, PYROXD2, PYURF, QDPR, QKI, QPCTL, QRFP, QRICH1, QSER1, QTGAL,
QTMAN, QTRT2, R3HCC1, R3HCC1L, R3HDM1, R3HDM2, RAB10, RAB11A, RAB11B, RAB11FIP2, RAB11FIP3, RAB11FIP4, RAB12, RAB13, RAB14, RAB18, RAB19, RAB1A, RAB21, RAB22A, RAB23, RAB24, RAB25, RAB27A, RAB28,
RAB2A, RAB2B, RAB30, RAB31, RAB32, RAB34, RAB36, RAB39A, RAB39B, RAB3A, RAB3D, RAB3GAP2, RAB3IL1, RAB3IP, RAB40B, RAB40C, RAB4A, RAB4B, RAB5A, RAB5B, RAB5C, RAB5IF, RAB6A, RAB6B, RAB7B,
RAB8A, RAB8B, RAB9A, RABAC1, RABEP1, RABEP2, RABEPK, RABGAP1L, RABGEF1, RABGGTA, RABGGTB, RABIF, RABL3, RABL6, RAC1, RAC2, RAC3, RACK1, RAD1, RAD17, RAD18, RAD23A, RAD23B, RAD50, RAD51

Transcription factor: CTBP1 (C-terminal binding protein 1)
